Organism: Homo sapiens
Source: Probes & Drugs

Targets (5):
- ACHE (acetylcholinesterase (Yt blood group)): biochemical pActivity 5.1
- AMPC: biochemical pActivity 6.5
- BCHE (butyrylcholinesterase): biochemical pActivity 4.73
- FBXO3 (F-box protein 3): biochemical pActivity 4.55
- GLI1 (GLI family zinc finger 1): biochemical pActivity 4.7

Compound: PD121085
